Organism: Homo sapiens
Source: Harmonizome dataset JASPAR Predicted Transcription Factor Targets (part 2 of 2)
Set type: transcription factor
Association: target gene-transcription factor associations predicted using known transcription factor binding site motifs
Measurement: association by computational motif search

Genes, continued:
PPP4R1L, MIR1292, MCTP2, EPYC, LINC01816, TGFB1I1, BICD1, KRTAP13-4, RRN3, RASA1, COA8, COL6A4P2, CTIF, ZNF280C, KIAA1191, RO60, DEFB122, MYNN, CATSPER3, KCNT2, ZNHIT3, ZC3H6, SHQ1, GPR83, ATPSCKMT,
GSN, PLAA, NUP42, RPF1, RSPO3, MTMR8, HABP4, RADX, AK9, DNAJC18, SUN2, TMEM91, MIR1298, TMEM101, CYP2B7P, GOLGA2P3Y, BBS9, LSM2, TMEM14B, PTPRQ, DTNA, GLCE, ZBTB20, ZIC3, CYC1,
VENTX, RABGAP1, SLAMF6, PTGES2, RALGAPA2, SLC25A46, SRD5A2, ENTREP2, MIR3150A, ZFC3H1, PLPP4, NOTCH2NLA, IFT22, PEX26, GPX7, COL16A1, IL2, NUDCD1, MTHFR, HSFX1, RBM45, MIR548C, HSP90AA1, TMEM225, CDIN1,
PPP1R12B, GSDME, MT2A, OAZ2, SIAE, XKR3, MIR3156-2, OR4F16, NUDT6, ITGA1, TP53RK, TOX3, RAP2B, SLC25A11, FCHSD1, LILRA2, LIMK2, MDH2, OR4C45, HHLA2, LMAN1L, CLDN24, NAV3, NPEPPS, TRMT6,
PCBP1, CST7, INSM2, LOC730101, IFT172, SH3BP5, UGGT2, KLC1, ZNF596, DAO, KRTAP9-3, ALG13, PPP4R3B, HMOX2, KMT5A, RDH10, TSPYL5, PJA2, LUZP2, UBR4, PRKAB2, CELA1, C1orf162, CWC27, GRIA4,
ZSWIM7, POPDC2, ARFGEF1, JPX, MED30, NAP1L5, ANXA3, SCLY, ZZZ3, OR51G1, TP73, CXCL5, ZNF320, NCAM1, KRABD4, OR10G8, NUP58, ASF1A, SNORD115-10, OR6T1, EI24, JDP2, KCTD8, ZBED8, NDUFB9,
MGST1, EPS15, SPN, MICU2, GXYLT2, SI, C4BPB, MIR1470, SFMBT1, STX5, ORAI2, PIGM, SDC1, PSMA1, GABPB1-IT1, CYSLTR2, MIR891B, HIGD2B, NSMCE2, KIF3A, DOCK2, SV2C, HLA-DOB, MIR663A, GALNT6,
MORN4, GAB1, B3GALT1, INO80D, DIPK1C, FSTL1, CD3G, PRAMEF4, MIR522, ZNF33A, HSPH1, DSCAML1, STAM, LYNX1, GTF2E1, ORC4, OR6C6, CRAT, CCDC134, RPS27, VPS16, KLHL14, TM4SF5, ZNF433, TRPC3,
FOXRED2, ZGPAT, ZNF670-ZNF695, SLC66A2, FOXS1, ZNF25, C1orf115, TPBG, TNFSF13B, HHEX, SUPT5H, LIMA1, CEP57L1, SNORD114-27, PMCHL1, ATXN1L, ZNF664, ZDHHC23, LINC02915, STX12, ARMCX2, ZNF331, DGAT2L6, TMEM25, NR5A1,
LINC01600, SYPL2, METTL24, RNF182, MPV17L, MOV10L1, LOC644669, TAS2R38, SLC36A3, OR13A1, NUFIP2, TSPYL2, TFEB, DPP7, ZNF607, GPATCH4, GAB4, NCAPD3, EIF3F, IFI27L2, KRTAP20-2, EFEMP2, KIR2DS5, OTUD6B, CMTM1,
DCTN1, WHAMMP2, GDNF, WEE1, EPN1, SSBP3, PPP1R3D, LOC653513, MTRR, CBX5, MAP3K12, MED6, HCK, SNORD114-21, TSBP1, CCDC178, HCG9, KRTAP19-3, IKZF5, CYP4F12, FAM20A, PEX7, SPINK6, PTX3, PPP6R3,
MIR3662, LOC731424, CENPF, TMEM100, SNORD44, CARD8, CARNMT1, AP5Z1, FXYD6, C10orf67, PPP1R3E, MAGEH1, ZNF35, AP1AR, CAV2, DEFB128, ELOVL6, ITGAL, FGD2, GAD2, CASP10, ITPRID2, SARS1, CLMB, BDH1,
SLC22A5, TJP2, NEMF, REXO1L1P, NXPE2, TRRAP, STC1, MIR3145, TMEM47, COX15, FAM110C, LOC441204, SPDYA, PAQR8, NBPF11, TAS2R10, OSBPL9, CCDC40, PDGFB, PDE6C, HLA-DRB6, SEMA3E, MAGEA10, RPL19P12, ZNF614,
ASNS, HK3, POR, MALSU1, PKD2L1, PANX3, GPR161, SPNS3, CDH20, KRT19P2, POU6F1, OR6P1, FOXI3, FAM224A, RFC3, PRR20A, TYR, ADAR, OR4P4, MAGEB1, GPR22, GOLT1A, OR6Q1, HOXB1, PRDM9,
H2AC19, SLC30A8, INSM1, TRIB3, OR8U3, LOC728853, DEF6, WNT3, PSMD7, OSTF1, OR14I1, FLG, TRUB1, LRRN3, SNORD64, HBD, TMBIM4, FBXL21P, POPDC3, TMED9, PGAP3, LCE6A, UGT2A1, IRS2, RASA4CP,
SLU7, MAGEB18, ZIC5, ZNF547, HEATR5B, MIR548G, PHF6, PCDH15, HRH4, EMP2, PDHA1, SNX5, NDUFA5, SIGLEC8, ZNF425, VIP, DENND4B, SLC5A3, NTN4, JADE3, COL9A1, RLIM, ZNF474, NUDT16, PRKAR1B,
ADGRL2, TGIF2, ADAM32, ST6GALNAC3, HECW1, CD302, NFYC, SMARCB1, ALG9, CXXC4, LLPH, RFPL3S, OR2A4, EWSAT1, UTS2, C1orf226, MAEA, LOC440896, RNF39, AKR1D1, KRT77, NIPA1, EPSTI1, ANKRD52, STMN2,
AKIRIN1, OTULINL, TRAPPC3, PRR15, FCER1A, SPANXD, DCLRE1A, SLC6A17, PTPN14, GPALPP1, SYT16, FH, ADH5, IFT52, LRIG3, TTLL3, OR8H2, RILP, TRA2B, TRDMT1, OR13C9, CCNP, ATP2C1, KIR2DL5A, EXOSC9,
FXYD3, ASB4, KRTAP10-4, NPVF, CNOT4, MYPN, TRPS1, C2orf66, TMEM9B, PKP1, SLFN14, GLRX5, MYO16, TTTY10, OR2F2, ABCG4, ANKDD1A, OR5AP2, LHFPL4, CRY2, NTNG1, QSOX1, CYLC2, ZNF613, DPH5,
PIGF, PRKCI, NAP1L3, ATP1A4, CCDC7, TSNAX, KLK10, RPAP3, AGO4, ADD2, KLHL21, CDH7, SSTR1, RRH, S100PBP, PLN, FAM162A, CDT1, RTP2, PRSS58, OR10G3, TGIF1, CXCL8, LCE3D, CD46,
OTUD5, LOC389705, NREP, GET3, SERPIND1, DCAF12L2, PPID, RAP1GDS1, NDUFC1, SAP18, ACTN2, ZKSCAN1, SELP, SNAR-F, SNORD114-7, AMELY, ZNF740, CENPO, TCF7L1, SGMS1, ZNF843, LOC439994, MYH1, HEATR3, MIR4283-2,
MYCNOS, GLB1, MIR508, FAIM, LNX1, THAP11, KIF23, HLA-DRB3, FOXRED1, SOS2, LOC100233156, PCDHAC1, WDSUB1, ZFX, CERT1, DCUN1D5, LRCH3, NECAB3, SNORD67, PGBD1, PTPN2, CAPG, THNSL1, DDX24, FAHD2B,
CAMSAP3, RGPD1, PLD6, PLEKHS1, RPGRIP1L, SLCO1C1, ABAT, KRTAP4-1, SSBP1, AWAT1, SNUPN, TEFM, ZNF438, ERI3, SPAG6, SLC35E2A, LUZP6, PDLIM2, ISY1-RAB43, MGAT4C, AGTR1, FAM224B, PCDHB11, BTF3P11, FAM222B,
PLSCR1, LINC00520, TTK, HEPACAM, TNRC18, NT5C3A, EXTL1, IKBIP, TRIM41, EAPP, SUB1, CTSV, SUGCT, PPIAL4A, TAS2R20, DHH, LCE1E, GTF2I, UFM1, ZNF491, ESX1, SNX12, MIR1206, EMCN, POFUT3,
SC5D, ZNF709, SELL, PGM2L1, SMAD1, FRMD6, MICALL1, FBXL9P, GATM, DAZ1, GBF1, SNORD114-17, SIDT2, KLHL13, MIR147A, LOC100289361, SMU1, MIR628, SNORD86, SREK1, MINPP1, TIMM8B, RMI1, CHCHD5, NPBWR1,
TMEM8B, ANKS1A, PLA2G15, FAM131B, SNRPB, XPO1, SEC31A, HCG22, STARD4, MIR1284, C1QTNF6, BFSP1, APRT, TAB3, MCM7, PIK3R3, SNORD103A, ERBB2, HECTD2, CDC50CP, HEPACAM2, MAP4K4, NADK2, GINS3, EXO5,
RGP1, DMD, OR6Y1, GFOD1, MIR578, LANCL1, POLR3E, MIR639, PEX5, OR8G5, LOC390705, KLHDC7A, NYAP2, S100A7A, AMPD2, FLJ37035, MLH1, UNC119B, LARP1, ISM1, OXTR, CACTIN, ZBED10P, MKRN1, BMP3,
ITGA2, FPGT-TNNI3K, ARMC10, HCRTR1, OR4B1, NINJ1, MIR636, TRARG1, STMN1, GMDS, MIR3153, USP47, NPY6RP, PDCD1LG2, UBTFL1, BOK, SNORD114-20, PXDC1, UBR1, RPS6KL1, MIR324, IQSEC2, CEP126, MAP3K8, MGLL,
MRPS17, CARD10, STIL, SEL1L2, NDUFB7, AARS1, EIF2S3, SNORD109B, SNORD115-9, CCDC22, RAB19, ANGPTL5, NDUFA11, PTCD2, ELMOD2, H2AC18, ACP3, LOC100129046, ARL14EP, MIR3924, PTPN20, SAMD12, BRCA1, SEC14L4, CMTM8,
TAS2R41, PPEF2, MIR4319, GCC2, EPM2A, PEAR1, POLA2, MARVELD2, PYHIN1, ELOVL3, DAZ3, ACTBL2, GOLGA8B, MED20, TMEM178A, HPS4, CCKBR, ZNF439, ARHGAP6, LOC100533997, MIR3685, SEMA7A, ANKRD44, AKAP3, LYSET,
TAF13, ALG10, UQCC2, DEFB106A, OR52E2, YWHAQ, TKTL1, PRL, MTRF1L, KCNAB1, GGT1, XRCC6, ADCK1, GPHRB, PKNOX2, GOLGA8CP, SEC62, CBX7, SNORD20, DDX39B, LOC646471, CHRM2, ZDHHC9, ACSS3, ADAMTS20,
FAM120AOS, MIR586, ATP5MC1, ECHDC1, CTSK, CENPS, CLLU1-AS1, CPLX2, MIR590, TFAP2B, ZNF692, CCL21, BCAR4, MIR1233-1, CENPS-CORT, RPUSD3, KCNMB3, FAM106A, MIR381, AKR7A2P1, HAAO, OR6K3, NWD2, TRIO, NUMB,
CYP21A2, AASS, KATNA1, PRKY, RREB1, OR4C16, KCNG2, ELK3, SCGB2A1, ANKH, PRR13, ATG16L2, ARHGAP19, BEND5, NQO2, PLBD1, HLA-DQA2, NTSR1, IL4I1, RPSA2, GLT1D1, HAP1, KAT5, SDCBP2, MIR548N,
NAT1, RAB40AL, CA1, MIR99AHG, PATE3, HTATIP2, FZD1, RPSAP52, KRTAP24-1, FHL1, ZNF71, TANK, CHIT1, OSBPL1A, TMEM219, GPN3, GPD1L, MAGEA4, PRR23A, BRD10, H4C9, PAIP2, SYNRG, PPM1M, MIR718,
MIR367, PLCH1, SLC1A3, CARD6, MAP2K5, SLC10A2, PODXL, SPATA16, PCGF6, TSHZ2, TBK1, NOLC1, OR5K2, AP3D1, CXCL13, MYL9, SLC35E1, GFRA1, RAB37, TTF2, RELN, GZMH, OLFM2, ATP6V0A4, ACAD11,
GVINP1, EXOC5, ZDHHC14, OTUD4, COX7B, MYCT1, REV1, XGY2, CEP85L, RADIL, SMARCA1, ZNF777, MOBP, CCIN, KLRB1, DNAJA1P5, VARS1, SCGB2A2, SLC22A3, CD96, EIF2B2, MS4A6A, MIR222, CXCR1, LOC100129138,
CA8, NPY, SLC49A4, CLEC2D, OR51T1, SNORD114-30, TSHB, OTOA, SERHL, TRNAU1AP, IKZF4, DPEP1, WASHC2C, ADCY6, HBB, PAPOLA, ASAH2, ABHD10, RPF2, TBPL2, SPATA6, ALAS1, PLA2G4C, MACF1, GNL3L,
DHRS4-AS1, ACRV1, ACTR3C, OXGR1, OR4F3, CCSER1, AFAP1L1, STYX, YWHAE, EYS, PHLDB2, CGAS, GSTA7P, CFAP58, LOC642361, HHLA1, MIA3, SOX6, SORT1, ZNF705D, PIGX, UBL7, GANC, SVOPL, PIKFYVE,
OTX2-AS1, SLC17A6, AREL1, FBXW9, UTP4, ZNF365, TMEM17, NAA40, FAH, NOX3, ATM, BDNF-AS, UTP3, BMI1, SURF4, RNF103, CFAP161, SPATS2L, SPINK13, STING1, HYDIN, ABL2, LILRA4, SBF2, PCDH8,
SIGLEC6, CCT6B, BAG2, RIMS1, PCSK5, IER3, LSMEM1, IL3, KIR2DL1, PRKRA, BRS3, CYP2U1, MICB, SH2B1, FYTTD1, MIR3671, DSTYK, TCAF2, TEAD1, PI15, LCE3C, SAMD3, RARA, SAMD15, PPT2,
NTMT1, FKBP11, FEZ2, COMMD3, HMGN2P46, DCAF8L1, SIM1, NAA25, ENO1, ZWINT, LIMS2, MIR181B1, SATL1, KANK2, CACNG2, DPP10, PUM3, IQCF3, STOML1, ELP2, CYCSP52, ANOS1, HCP5, SUPT6H, SEMG1,
RUBCN, DNAJB2, CDHR1, WARS2, MEST, RNF44, RPL9, BCRP3, OTUD1, PRR20D, UGDH, CHURC1, PCGF5, OR4K2, NCOA4, OR8B3, KANK1, PKIB, CASP12, CWC15, KNSTRN, SNRPN, MIR548W, PART1, MRM3,
RRAGA, PHF24, CPLANE2, HPGD, KEAP1, SUGT1, LYSMD4, ADIPOR1, ANAPC10, NUAK2, SLAIN1, TMEM237, ZBTB35, PPL, NBPF14, VSIG4, GFRA3, NOPCHAP1, DDX4, CSRP3, MTR, BACE1, PRORP, MMP10, P2RY10,
AIP, CNOT2, INTS6L, SLC30A4, FAM157B, IFNA7, FCGR1BP, GALNT14, PIK3R1, AGO3, ELF4, OR8J3, SNORD108, TUBA3C, GUCY2D, PCDHGC4, RC3H1, CTNNB1, ZNF112, KRTAP3-3, TJAP1, LPCAT4, WFS1, TOPAZ1, LILRA5,
TRIM47, RCAN1, ST8SIA2, NNT, KRTAP26-1, CDH16, ZNF286A, RIMBP3B, PIWIL2, GALNT2, SNORD45B, MAD1L1, DEFB106B, SCUBE3, C16orf82, MKNK2, TET1, PNPLA4, NFKBIA, TMEM158, SLC39A13, IQCF1, ALDOB, BMP15, MT1L,
TBATA, SYDE2, NDFIP2, TMEM212, HEATR6, FAM157A, LSM5, CCDC162P, SLC7A6, TMCO6, MIR1538, GIMAP5, FPGS, SPINK14, FMO3, TRIML1, ELF3, MBOAT4, SORBS2, TENT2, CROT, ZNF804B, PRSS12, LRCH2, ZNF384,
CFAP43, RPA4, SELENOF, DPY19L2P3, DCTN5, BRD9, MIR3158-2, SPATA8, CSRP2, PARP15, PEBP4, ELP4, ARB2BP, UNC5D, ZNF808, C1QTNF7, POLR3H, SOD1, AGFG1, CCNB1IP1, COL1A2, GARIN3, PGM1, KXD1, CBX6,
PTGES, DNALI1, OSBPL10, EHD2, PRTG, MACIR, NCAM2, P2RY12, OGFOD2, MOSPD3, SOX30, KRTAP1-3, MED31, ZDHHC16, C1RL, OR2A1, RANBP3, RAD23B, SLC38A12, PCDHB10, LIMD1, TMSB4XP8, PLGLB2, LRP1, PCDHB17P,
TTC39B, DAZAP1, TMEM82, FOXD4L4, MAPKAPK5, TRIP13, SCG3, WDCP, PIGY, TMEM184C, REC8, BROX, POLR2F, HAUS4, MASTL, LIAS, FAM216A, TRIM36, S100A7, LBR, TPST2, TGM7, NLGN1, SERPINB9, TANGO6,
GABRG2, PDZD7, DZIP1, NDUFS1, ID4, GAPVD1, HSP90AB4P, CGGBP1, TMSB10, MIR216B, CEP63, PLD3, CDYL2, KLHL1, POMK, OR6C1, BBX, MIR548A1, ATG4A, RNU12, MIR3664, MIR1244-3, ARL6, CCNK, FBXO27,
HDLBP, FETUB, RASSF6, RNF5, IHO1, FAM216B, EIF5B, UPP1, OR5A2, TPO, TDG, TBL1XR1, FSTL4, SNU13, ATP6AP2, PNCK, NGLY1, SPMIP10, NAAA, STPG4, FDFT1, SAA2, HTR7, CGA, RBMS2,
AVP, HIBCH, DIS3, SPAM1, WRN, HS6ST3, MIR1233-2, MIR941-3, TIMM23, ZNF672, SCFD2, CCL18, PPP1R8, VN1R1, SNORA23, SLC8A1, HERC2P4, RPLP2, ECD, FKSG29, SNORD107, KIF2A, PLK4, PAPSS1, ABCC12,
CIRSR, MIR340, IL9R, TAAR1, CFAP410, AMER3, RFX2, CHORDC1, EPB41L4A-AS1, MTMR6, BCAP29, KRTAP20-4, MIR548M, GFI1, ZNF780B, RWDD2B, ZNF497, MTPN, ATP7B, GNB5, PEX6, MIR92A2, BMP5, REXO1L2P, TWF2,
CCDC66, CPS1-IT1, IL5, MTVR2, SMAD5, RFC4, CLEC9A, GOLGA2P2Y, NUDT1, ANKRD20A2P, YKT6, APPL1, LOC285740, LCE2D, TMCO1, GNAS, CKMT2, DYRK1B, OMD, NPEPL1, TMEM43, TMEM128, DNAAF4, SLFN12L, MEF2C,
CC2D2B, XPNPEP3, RGS18, C22orf42, LPP, PRAMEF9, LOC392232, CPNE1, BOC, PRAMEF20, LIN7A, NR1H4, MIR1264, DDX59, PJA1, MIR621, RAB43, BIRC8, AXDND1, OR5A1, AIMP1, INHBA, MYO3A, ZCCHC3, GYS2,
DDX41, GOLIM4, IFT38, CHD8, GPR35, ZNF180, C1orf53, ALDH3B2, KIF9, FLAD1, ANKRD36BP2, KCTD10, TDRD1, PPAN, LIX1, FOXP1, ZNF502, KLF15, PRPH2, SLC22A16, EDAR, LAMA3, GCLC, SCHIP1, PCSK6,
TAAR6, TSPAN5, RBM33, ABCC10, SETD3, HRH1, TMA16, CCDC9B, RILPL1, NEDD1, LINC00115, PHF20L1, WFDC10A, EBF3, PLS1, MINDY3, NAA20, GSTCD, B4GALNT2, STARD6, LNPK, ZNF266, QRSL1, CDKL3, HDHD5-AS1,
RABGGTA, SPATA31C1, USP12, ZFP64, CCDC110, GPR65, ZNF792, C1orf105, RMND5A, TBC1D5, NLRP10, MACROH2A2, RNF175, DCN, SNORA15, TSPYL3, AMY1C, KLHL4, SNORA66, EQTN, SLC10A5, TMEM266, ASXL1, FAM162B, OR5AR1,
WSB2, RELCH, LRR1, MIR1200, RIDA, LRP4, BSN, MIR3655, JPT1, KCNC2, HIGD1C, OR2K2, OR4N2, UFD1, RACGAP1P1, SOX3, FYB1, WNT16, MIR377, OS9, ARFGEF3, CDKN2AIP, RIOK2, AAA1, EIF2B4,
PLAC8, CADM3, ARL9, SNORD115-12, BANF2, SLC25A27, CPNE4, MS4A13, SNORA47, DEFB126, RPL29P2, ATP5MC3, TCF24, COMMD7, RIBC1, ST6GALNAC5, PIMREG, OR10H5, ZNF121, PMS1, SNORA80E, LMNB1, AP3M1, CTH, GSTA2,
DMXL1, SAAL1, ZNF75A, PTPRR, FMN2, FKBP1AP1, PRSS37, TAS2R4, EXO1, PRKG2, TSPO, CPNE7, SLC2A7, C1QB, PCDHB2, SLC5A1, ZNF93, YY1, INSL6, STX8, NCOA7, HSPA1B, USH2A, FAM161A, MIR1913,
NR3C1, GDAP2, LRRC58, MYEOV, SNORD111B, ZNF81, DEFB107B, OR9A4, SPIDR, UPF1, CCP110, MIR580, MVD, FPR2, MEOX2, POTED, SLC71A2, PRELID3A, TMEM176A, MIR941-1, PCDH1, COG7, ACTR8, ZNF286B, TOP1,
ERP29, BOLA2B, MIR3131, CLSTN2, RPL14, DHDDS, OR6C3, CTU2, SERTM2, HCN4, TNK1, CALU, SNORD114-28, ARHGAP35, LOC100270746, HERC2P3, OTUD3, DMTF1, ATP5F1B, SMPDL3B, KLHL42, FAM47B, CCDC18, ZNF98, ADGRL3,
PLCD3, PDCD10, FOXE1, CNRIP1, OR8K1, SNORA55, LRRC7, PGRMC1, NDEL1, MAGED2, SLC5A6, MTMR14, LCE1D, AKR7A3, TSNAX-DISC1, MAP3K10, CMTR1, LINC00593, WRAP53, PER3P1, HDAC9, PALM2AKAP2, AK5, TAF1B, CFAP57,
SLC16A6, PGC, IL36R, KCNE4, ZXDA, HOXA3, LELP1, ZNF282, CCNH, CALHM3, GUCD1, NRG2, PRAG1, SCYL2, LOC613037, RPS27L, LPIN1, PI16, TIMM17A, CTC1, MRPL22, ZNF395, ZNF182, EPGN, GFI1B,
MARCHF4, TMEM252, TMEM272, PPARGC1B, BBOF1, HES6, RBM48, USP45, MIR448, PSMB7, USP13, ARFGAP3, PFKM, LRRTM3, IQSEC1, SLX4IP, RFESD, NEFM, CDK5RAP3, HNF1A-AS1, DCD, CFAP263, LCK, TMEM243, SPRR2C,
PTRHD1, LOC653653, DGKZ, PDCL, KRTAP6-2, LOC646268, SNORA46, DROSHA, KICS2, LONP1, SS18, MSH5, MIR9-1, ETV3, ZNF415, SEC13, ACAA2, COLEC11, SNORD103B, CXorf51A, LY86-AS1, USP9Y, IFRD1, OR10A5, GBP7,
RAB2A, LPCAT3, KIFBP, PTPN11, FILIP1, THAP5, NMNAT3, TTC9, SANBR, FBH1, ATG16L1, EML5, GNPAT, TMPRSS11BNL, UBXN11, SCGB1A1, NR0B1, DNAI2, NARS2, OR51G2, PIGP, REEP1, PCDHGA10, CCNT1, ARF1,
ECSCR, BACH1, NLRP7, COPRS, OGDH, CRYBB2P1, OR8D4, LRRC8B, KIR2DS1, MIR1244-1, LOC391322, UBE3A, MATCAP2, SMARCA2, SLCO3A1, RMDN3, GHDC, CCDC144NL, RASSF2, SPATA12, RBM23, MCMDC2, AMY1A, RHBDF2, KALRN,
ETAA1, PER2, GNAO1, ZFYVE19, BTNL8, LOC643733, PLEKHO1, GUSBP4, NBPF15, ZNF749, LRIG1, OR4F21, GUSBP15, KRTAP21-1, SNORD116-12, TMCC1, RSBN1L, PIK3CA, LOC100500773, C2CD4B, ITM2B, RRP15, HAS3, PPIG, OR4N5,
PTPN22, PDE4B, LCLAT1, ZNG1C, ATP1B3, PPFIA1, FMR1-AS1, LOC730159, PRKAA1, STK39, ANKRD30BL, ASB13, HOXB2, GPR33, CHMP3, TFG, GRM4, DNM1P35, MAP3K20, TRPM3, SLC31A1, ARNT2, LSS, ZNF16, OR1L8,
MTMR2, EDEM2, CLEC18C, CST9, C11orf58, MET, PCDHGA2, CYFIP2, TAS2R8, PCYT2, SMCP, YEATS4, LOC100287010, MARCHF10, UGT1A10, MIR3935, RNF111, TDRD5, MIR518A1, ITGB3BP, WBP1L, CHIC1, EMB, PYM1, KDR,
TG, DEFB112, ZFYVE16, DDX23, BPNT2, TMEM130, YTHDC1, OBI1, CASP8, DNAH14, INTS3, CCDC60, MVK, ZC3H7B, PRR20E, TET2, CNTNAP4, CAST, SF3A3, PDSS2, FCER1G, SPATA9, CARTPT, FOXP2, OR1L1,
UNC93A, LOC400654, OR2T10, AQP10, GPA33, CDADC1, RGS9, SLC25A5, FERD3L, ZDHHC6, CLEC12B, ZNF562, MSH6, SLC30A10, CTNNA3, IRS4, EEF1A1P9, CLEC11A, SETX, BCAR1, DRP2, TMEM255A, PATL1, DLX6-AS1, MAFG,
SLC35D2, SLC24A2, RPL5, SP9, GPR148, ACBD3, ZNF572, MIR599, PCED1A, CMC2, SNORA2A, ODR4, VEZT, TMED5, PGAP2, MRPS21, LOC340107, CYP4B1, KRTAP1-5, ZNF713, DCP2, ELF5, HLA-L, LHX8, ADGRG4,
SAMSN1, EVA1C, ZNF107, STK10, RALGPS2, MCHR2, BEND4, KLRC4, CCL7, ISL1, CCDC102B, OR2M3, OXSR1, WBP1, ADD3, SEC14L1, RTTN, EPHX1, PEX2, ASB12, SLC22A23, CMA1, CIMAP3, TLR7, DAP,
NPAP1, BBS12, ACSL3, DUS3L, MLPH, MED14, THBS3, TP53BP1, LOC285692, TNFRSF11A, CD300LD, LOC100499484, SLC1A1, ARPC5, MIR3648-1, FAS, HNRNPA3, CCT2, CHCHD4, FABP7, PEA15, CCDC171, IKZF2, GLRB, PDE11A,
XKRY, THOC3, SMPDL3A, SNORD116-16, LINC00518, PTENP1, TMTC2, MMP11, PCOLCE2, CLDN14, POP7, MRTO4, OR10K2, HMCN1, FBXO7, SRL, OCEL1, UBA5, CRYBA4, CDK16, XKR6, MYL1, NDUFS4, KIAA0825, SNORA27,
HAS2-AS1, TNRC6C, MIR199A2, RPS6KB1, IK, PDIA4, ATG3, NUDT15, SYBU, LOC374443, DAZ4, TSGA10, ARL4D, RPS13, LYRM4, LCP2, COL26A1, LIPJ, RFX3, KRR1, XIAP, MSL1, GCHFR, SLC43A1, SEMA3C,
ZNF667, NFE2, ANKRD46, BKGD, CFAP61, DFFA, EIF3K, KRT10-AS1, APOL5, DNAJB14, DCAF8, TPH1, SLC13A3, SAP130, TRIM56, CCDC127, OR5AN1, ASB5, PIGA, KIT, RIT1, MBNL1, MIR4265, MIR3687-1, MIR3178,
MMS19, ERH, OAS1, ANGPT2, CMTM5, LOC100506085, TIAL1, CNTN4, KCTD20, SASH1, HSD17B13, PHRF1, TIMP4, DNAI4, SNX16, SLC47A1, RAD51, ADNP, GOLGA6L5P, AKAP4, SPICE1, PTK7, PEX13, RNASE9, GCSH,
GNA11, SLC25A51, RBM41, H2AZ1, HSPE1, PSEN2, NUMA1, H2AP, GLP1R, GATA1, REXO2, PRMT6, ZEB1, PDE4D, MIR604, NELL2, FOXO1, FASTKD3, RGPD2, SLC11A2, SMG7, SCARNA23, LCOR, RBBP7, CTSG,
NEU1, ADH6, TCEAL1, ANKRD31, USP38, DZIP3, MYRIP, KCNIP4, ATXN8OS, BORCS5, HMCES, P2RY4, CES1P1, LOC286367, THBS4, PFKP, EIF4EBP2, SETMAR, WASHC2A, OR2L8, LINC01555, CYB5B, NSUN2, MIR320A, FOXQ1,
TMSB15B, TBC1D9B, GNG12, BNIP2, MAPK10, RUNX1T1, CENPE, WDR5, MIR3187, OR51A2, MKS1, NBPF22P, SETDB2, LOXHD1, ADGB, HOXA4, ANG, ANKRD13A, ARSG, PDILT, BLCAP, IFIT1, ZNF847P, NDE1, DEPDC7,
RTKN, USP9X, NDN, SULT1C4, MMP26, CDH12, JCHAIN, CHN2, SCARNA15, SKAP2, POLQ, MIR548D1, MAMLD1, MIR4303, ANKS1B, AKR1C4, DRD3, FRRS1L, C6orf141, LOXL4, PGP, RIPOR2, AGPS, IL12RB1, SIRT5,
BORCS7-ASMT, EPB41L4B, MIR4324, ASH2L, RAPH1, LEAP2, MRPL48, CSAG2, TTC32, SLITRK2, DDX6, TTL, ULK4P3, IFNAR1, PANK1, MCFD2, AOPEP, FREM3, RCOR3, POLR1D, GTF3A, FLJ25758, RBM15, ASB14, SLC8A3,
LYRM1, PWARSN, ZNF175, GCA, POGZ, ST14, MAP1B, ERO1B, CDKL4, PSME2, SUOX, RALY, AP4E1, EZH2, CBX3, PRPF40B, JMY, C10orf88, ZNF530, BTRC, DCHS2, VIRMA, DSEL, MIR145, LINC00174,
OR5T1, AVPR1A, SENP1, RAPSN, ZNF587, UCN2, FAM181B, RND3, NKIRAS1, ZFR, TLCD3B, DPRXP4, SLC6A15, TULP3, MBOAT2, DUSP19, LOC340357, SLC19A4P, LIPF, LTBR, PPAN-P2RY11, KYAT3, GUCY2C, RASSF8, MAPKAP1,
ORMDL1, ATAD3B, CLDND2, ADGRA3, CEP44, THUMPD1, ZFP2, CA5BP1, MB, CDH13, EDNRA, EIF2AK4, ATOSB, EIF4G2, SYNJ2BP, CRYGS, BPIFC, FKBP2, GUSBP3, DUSP11, N4BP2L2, SGO2, SLAMF1, ASXL2, EXD2,
LINC02167, FGF13, LOC440434, DNAH7, PCDHGA12, TRIM64, TRIM40, CHRNA10, CDC14C, MYO10, FGF1, IFT70A, PATZ1, TAAR8, CAPNS2, RGS5, PLCL1, PKNOX1, HS3ST3B1, ACSM2B, SLC6A11, PRKCA, ATG101, PANK2, ANAPC4,
EBNA1BP2, OR7E24, ASB6, SAMD9L, ZIM2, MVB12B, ZNF707, OR10A3, SNORD94, CR1L, CD274, MIR3942, SNORD113-6, NHSL1, AMMECR1, DCDC1, ZNF805, PPP3CA, TTLL1, TMA7, HBP1, ENOSF1, RPAIN, AJUBA, LRPAP1,
KLF9, KLHL32, KLRC3, TEX30, MFAP5, RALB, EHBP1, SMC4, ATP1A1, TMEM115, DUSP12, NMUR1, BORA, CISH, MGP, DENND4C, PIP5K1P1, RTN4, MSX2P1, LSR, ZFAND5, MIR29B2, TNFRSF13B, ERCC6L2, TPTE2P2,
TRAPPC1, AFAP1L2, TSPAN31, MTURN, CLRN1, ANKRD20A1, MIR3175, KRTAP6-3, GOLGA8A, OR1B1, GSC2, NBPF1, DCAF11, KLHDC8A, MIR3714, GPR34, HHAT, RUFY3, NEDD9, PTPRN, TSEN15, HYLS1, CNR1, LOC100272217, OSBP,
OR5H2, NFIC, CMTM2, GOLGA3, OR13H1, RPS7, TEDDM1, FKBP9P1, SERF1B, ARHGEF25, SPIRE1, LOXL2, POLI, DPY19L2, PLCG2, KRTAP2-2, SPAG1, STAM2, LTA, MYOD1, OR52M1, SLC22A6, PRSS8, CYB5R2, PDE6G,
SLC25A42, PRAME, MACROH2A1, GRM8, RAF1, STK38L, ACOT12, COCH, TBC1D19, LYZL2, GZMM, CHRNE, ZFP57, SLC35F2, TPRA1, NCF1C, RFLNB, KRTAP12-4, DCAF16, DTX3L, PA2G4P4, ZMYND11, POU2F1, AQP7P3, RBM26,
SYNE2, H1-4, ARSB, DAPK2, OR10A7, GCNT2, PLEKHB1, BMF, SLC44A2, TM4SF18, RAB3IP, SPTLC3, THEMIS2, AMOTL1, TAAR2, ALDH3B1, DES, SAA2-SAA4, POLR3F, UGT2B17, RNY5, HMBOX1, PRR20C, HSP90AA6P, TIE1,
PDS5B, PDP1, ZKSCAN8, BDH2, TSLIG3C, OR2T29, FXYD2, CRYGD, ZNF300P1, POU1F1, TRABD2A, MIR371A, SNORD114-26, PCAT4, FAM9B, LRRC38, FAM186B, BMS1P1, TFB2M, FZR1, ALG11, NDRG4, DUSP14, MIR1324, SNORA16B,
CAPSL, MIR15A, SLC10A6, SLC38A7, TEF, SEPTIN7, MIR2355, LINC00314, PHF8, TBCCD1, H1-7, CHST2, ZNF484, SYT7, RYR1, RIN3, PALLD, CCDC172, P2RX7, FRMD4A, AOC2, ETS1, SNRNP70, USP22, CALD1,
KCTD19, TIMM10, KLC4, WDR26, MUC13, SCGN, SENP5, CCDC140, FAM50B, PATE2, ZNF597, MIR512-2, OR2V2, YIPF5, RIMS3, MEF2A, EIF5A, AGTR2, PDE7B, ELF1, ZNF268, MUC16, CPED1, ACBD7, RNF8,
MZT1, CD1E, SNORA58, MS4A14, PCDH11X, ZNF137P, RNF138, ANO10, TSEN2, LPAR5, DNAJC9, KCTD4, ICAM1, OGFOD1, SLC39A8, OR2B6, BRIX1, LOC646762, SYN2, FLOT1, HDGF, HNRNPDL, EMC10, ASB17, UGGT1,
GALNT9, MIR4283-1, HMGCL, SCN8A, KDM3A, OR6C70, EYA3, KLK1, MIR216A, ADAM7, LOC644145, PCDH10, MIR1911, TCTN1, NPC1, PLAAT2, ROBO2, LINC00685, CPSF7, GCSAM, MAPRE2, TDRP, P3H2, ANKS3, SCN4B,
DOK2, OPRM1, CELF3, ZNF527, TAF7L, RAB5B, GPR141, OR4N4, MAPKBP1, KIN, MANEA, ZNF768, DNAAF10, CEMIP2, MIR676, MIR520B, CD70, MAN1B1, FAM41AY1, MTRNR2L5, SIKE1, KIR3DS1, CHRNB4, LOC283299, KANK3,
PSRC1, CAMKK2, DDX54, OR2T5, KCNK6, KCNK9, EMBP1, NIPAL1, RBMY3AP, CDC25C, CNOT8, MIR1306, HSDL2, MIR2276, CYP11B2, JMJD1C, MIR3202-2, SEPTIN7P2, STAT6, MIR3134, OXCT1, FKTN, ACTA2, ATP6V0D2, TOR3A,
PLEKHA1, KLRF2, PA2G4, MUL1, RETREG1, SIK1, MIR1243, LOC100499489, OR52A4P, MIR181A1, RAB36, SNORD113-9, TMCC2, ATP5IF1, MOCS2, DRAM2, GJB3, PSMB5, TMEM108, TAF1C, ABCC6, POLR1B, RAB13, DLC1, CBFA2T2,
VNN2, IFNB1, RALA, IFNLR1, EXPH5, SLC15A4, RSPRY1, TLL1, RAB32, LOC100128164, TCEAL9, SEC61A1, MAD2L1, TEX13A, ESD, HOXD9, NQO1, ZFAND2A, KDM6B, IDH1, IL36RN, KIF2B, TRAF5, GSDMD, FOXN4,
TCP11L2, HJV, APLF, HDHD5, HSF5, KLRF1, KIF15, RPE65, SLC9B1, TRIM44, MS4A12, KCNF1, KCTD3, GPR151, PEAK1, WDR12, RPS6KA5, FANCL, DEFA6, ABCC6P1, TBC1D3, SLCO1B1, ITM2C, DEFB114, RAVER2,
PSMC2, ZFAT, ALKBH1, SNORD74, SETD4, GAN, NXPE1, STAU2, OR6K6, ITSN2, ATP6V1G2-DDX39B, SNRNP25, YIPF7, CACNB4, GRIK1-AS2, BEX1, NAA35, RORA, CCAR2, SLC25A51P1, HS1BP3, KRT71, SLC35A4, HSFY1, MKRN9P,
SPATA31J1, HARS1, TRDN, OR11G2, CTNND2, CLCN3, SLC38A6, ASTN2, ATIC, RIOK1, SNRPD3, PMCHL2, FLJ20518, PRKCQ, ZFP69B, SNORD114-9, IARS1, TRPV4, PLEKHG4, ELP3, MIR3941, P4HTM, ZNF781, TARBP1, TCP11L1,
ZNF226, POTEF, BAHCC1, TCF4, CDPF1, MICAL3, RPS6, SSU72, ADGRE2, SPOCK3, NLRP3, EXD1, HECTD1, ZNF670, OLA1, ZNF583, CFD, NSFP1, DDX3Y, C19orf47, PCDHB14, PRDX1, GUF1, JHY, EGLN1,
CFHR3, BRDT, DCHS1, ZNG1A, DSG1, SPATA22, CKLF, LMCD1, TPMT, BEST3, CCL19, NOTO, RNF128, WDR89, TENT5A, PSMD8, BANF1, ZFP36L2, KRT37, SMIM43, HFE, FABP9, FIGN, WIF1, COTL1,
KRTAP4-2, LOC646214, LRRC71, SCRN1, MIR766, ATP6V1B1, BTBD9, FRAS1, SKIDA1, TMEM65, MLC1, ZRANB1, ATF7IP, CNGB3, BRIP1, CD53, SLC35B1, DGKA, ANO6, LRRC61, WWC2-AS2, BMPER, WDR20, MYO1E, MTAP,
HENMT1, DOK6, UGT8, MIR1265, DCLK2, UBXN8, PACSIN3, HELLS, NTS, DEFB1, POMGNT1, SNORD114-11, PHYH, OR5AK4P, R3HCC1, PLAGL1, KDM4D, SLC35G5, DIRAS2, C1QL3, CREM, FBXL18, OOEP, LGALS9, FGB,
SMAP2, GYPE, NAALAD2, ENOX1, PRPF8, GPM6B, GNAI2, N4BP2L2-IT2

Gene list: FOXL1
forkhead box L1. This gene encodes a member of the forkhead/winged helix-box (FOX) family of transcription factors. FOX transcription factors are characterized by a distinct DNA-binding forkhead domain and play critical roles in the regulation of multiple processes including metabolism, cell proliferation and gene expression during ontogenesis. [provided by RefSeq, Nov 2012] (NCBI Entrez Gene Database, 2300)
Link: http://www.ncbi.nlm.nih.gov/gene/2300
